# PMC6547541-13059 2019 1713 MOESM2 ESM.xlsx-Betw DN-Unnamed 34

Organism: Homo sapiens
Source: Enrichr library Rummagene signatures
Set type: gene sets mined from supplementary tables of open-access papers
Resource: https://rummagene.com/

Labelled down (211):
CAVIN1, DVL3, E2F1, EIF4E2, ERBB2, ERG, ESR1, ESRP2, ESRRA, ETS1, FARSA, FKBP8, FZD2, GCSH, GHSR, GRB2, GREM2, GRIN2A, H1-2, HAP1, HCFC1, HEPACAM2, HEYL, HGS, HIF1A,
HIRA, HMGA1, HNRNPC, HNRNPCL1, HNRNPCL2, HNRNPCL4, HSF1, HSPA8, IARS1, IFITM1, IFITM3, IGF2, INSM1, IRAK1, IRF5, IRF7, ITGB6, JUN, KCNA3, KCNS3, KIAA1191, LBH, LDHA, LEPR, LMNA,
LMO4, LSM14A, MAN2B1, MAP3K5, MECP2, MED1, MED12, MICAL2, MKNK2, MMP11, MNDA, MNT, MORF4L2, MPZL1, MRTFA, MSX2, MTA2, MYD88, MYO1C, NAALADL2, NEUROD1, NFE2L2, NFKBIB, NFKBIL1, NFYC,
NOTCH3, NPNT, NR1H2, NR1H4, NR5A2, NSD3, NUP85, NUP88, OLFM1, OTUD7B, OVOL1, PAWR, PBX1, PGD, PIGS, PIH1D1, PIM1, PIP4P2, PIWIL2, PKHD1, PLCB4, PNMA2, PNRC1, POLD4, POLDIP3,
POLR2A, POLR2H, PPM1G, PPRC1, PRDM16, PRKAR1A, PRKRA, PRLR, PRSS1, PRSS2, PRSS3, PRSS3P2, PSMD2, PSMD3, PSMD7, PTPN22, PYHIN1, RAB27A, RAB6A, RAB6C, RAB6D, RALA, RALY, RASD1, RBM14,
RBM14-RBM4, RBM15B, RBM39, REL, RELA, RNF25, RPS2, RPS23, RTF1, RUNX1, RUVBL2, S1PR3, SAFB2, SAP18, SAV1, SCRT2, SEMA3E, SEPHS2, SETD7, SFPQ, SHROOM3, SIGMAR1, SIX2, SKP1, SLC12A7,
SLC4A2, SLC6A17, SLC9A1, SMAD1, SMAD6, SMARCA4, SMARCB1, SMARCC1, SMARCD1, SMG5, SMO, SNCA, SNRNP70, SNRPN, SNURF, SNX6, SPPL3, SRCAP, SREBF2, SRPK1, SRSF9, SUPT4H1, SYT13, SZT2, TADA3,
TANK, TBL1X, TBL1Y, TCF3, TCIRG1, TFE3, TGIF2, THOC5, TICAM1, TM9SF1, TNIP1, TP53INP2, TRADD, TRIM25, TRIM26, TRIM31, TRIM32, TRIM38, TRIM9, TRPV4, TTLL3, TUBB4A, UBA7, USP16, VPS72,
WDR1, WWC1, YAP1, YDJC, YTHDF2, YWHAQ, ZC3H12A, ZNF205, ZNF207, ZNF593, ZNF704

Study: PMC6547541
